GO term: TRC complex
Species: Homo sapiens
Database: Gene Ontology annotations
Description: A protein complex found in yeast that contains GET4, MDY2 (GET5), SGT2, and at least two heat shock proteins, HSP104 and YBR137W. The TRC complex transfers tail-anchored (TA) proteins to GET3 for targeting to the endoplasmic reticulum membrane.
Identifier: GO:0072380
Synonyms: TMD recognition complex
Parent terms: is a ER membrane insertion complex
Aspect: cellular component
Evidence codes: IBA biological aspect of ancestor

Genes annotated directly (2):
- SGTA (small glutamine rich tetratricopeptide repeat co-chaperone alpha): part of, IBA
- SGTB (small glutamine rich tetratricopeptide repeat co-chaperone beta): part of, IBA
